RPS29
Homo sapiens, miEAA, NPInter mature

microRNAs (13):
hsa-miR-10a-3p, hsa-miR-10b-3p, hsa-miR-145-3p, hsa-miR-146a-3p, hsa-miR-146b-5p, hsa-miR-335-3p, hsa-miR-409-5p, hsa-miR-4676-3p, hsa-miR-494-3p, hsa-miR-5195-3p, hsa-miR-652-3p, hsa-miR-7153-5p, hsa-miR-892c-3p
